GO term: ATP-dependent FeS chaperone activity
Species: Candida dubliniensis CD36
Database: Gene Ontology annotations
Description: Binding to and delivering metal ions to a target protein, driven by ATP hydrolysis.
Identifier: GO:0140663
Synonyms: ATP-dependent FeS carrier activity
Parent terms: is a metallochaperone activity; is a ATP-dependent activity
Aspect: molecular function
Evidence codes: IEA electronic annotation

Genes annotated directly (3):
- CD36_44830 (Mrp/NBP35 family ATP-binding protein): enables, IEA
- CD36_23750 (iron-sulfur cluster assembly protein): enables, IEA
- CD36_15750 (uncharacterized protein): enables, IEA
